Set: Enlarged Spleen MP:0000691
Species: Mus musculus
Database: Enrichr library MGI Mammalian Phenotype Level 4 2024
Set type: genes associated with a phenotype
Resource: http://www.informatics.jax.org/

Genes (632):
Abca1, Abca5, Abcb4, Dcc, Abcg8, Abhd17c, Abtb1, Ace2, Adamts1, Add2, Adgrf1, Adrb2, Afdn, Agpat2, Agpat5, Agtr1a, Ahr, Ahsp, Aif1l, Aimp1, Aire, Akap13, Ank1, Anxa1, Ap4e1,
Apbb1ip, Apcdd1, Apobec1, Arf4, Arhgef1, Arid4a, Armh4, Asah1, Ascc2, Asic3, Asxl1, Atm, Atp4a, Atp5mg, Atp8b1, Azgp1, B3gnt5, B3gnt7, B4galt1, Bax, Bcl2, Bcl2l11, Bcl2l12, Bco2, Bicdl1,
Bin3, Blnk, Bloc1s6, Bmf, Bnip3l, Bpgm, Bscl2, Bst2, Btbd16, Btbd17, Btbd18, Btbd7, Btg1, Bub1b, C1ORF21, C1qtnf1, C9orf72, Ca6, Cacna1c, Cacna2d2, Calb1, Camk1d, Cand1, Canx, Casp8,
Cbfa2t3, Cbl, Ccdc110, Ccdc198, Ccl25, Ccn3, Ccne1, Ccno, Ccr2, Ccr3, Ccr7, Cd247, Cd38, Cd47, Cd5, Cdca7l, Cdh11, Cdk12, Cdkn1a, Cdkn1b, Cdkn2c, Cebpa, Cebpb, Celsr1, Cer1,
Cfap161, Cfd, Champ1, Chd2, Chd5, Chd6, Chic2, Chmp2b, Chordc1, Chst2, Chsy1, Cimap1b, Clasp1, Clcnka, Cln8, Cnga3, Cngb3, Cnr2, Cobll1, Col1a2, Col27a1, Col9a3, Coro1a, Cpox, Crebbp,
Crlf2, Crmp1, Crocc2, Csnk2a2, Cst6, Ctsa, Ctsg, Cul5, Cul9, Cxcr2, Cxcr4, Cyld, Cyp19a1, CYP21A1P, CYP2F1, Dach2, Dcaf8, Dck, Def6, Dhcr7, Dhfr, Dkc1, Dnase1, Dnmbp, Drgx,
Duox2, Dusp16, Dusp22, Dusp8, E2f2, Ebf1, Ebf2, Eif2a, Eif2s1, Enpp1, Epb41, Epha3, Ephb1, Eppin, Erap1, Ercc2, Esr2, Esyt2, Exoc6, Extl3, Eya2, F9, Fa2h, Fads2, Fah,
Fam120c, Fam167a, Fam3d, Fam81a, Fancd2, Fasl, Fas, Fat3, Fbrsl1, Fbxo25, Fbxo7, Fbxw20, Fcgr2b, Fcrla, Fech, Fen1, Fer, Fgd5, Fgf20, Fgl2, Fkbp4, Fli1, Flt3, Flvcr1, Fmo3,
Fmo5, Foxo3, Foxp3, Fsd2, Fshr, Fzd9, Gak, Galr1, Gapvd1, Gata1, Gdf6, Ggct, Git2, Gjb4, Gls2, Gna15, Gnb4, Gnl2, Gnptab, Golt1b, Gp2, Gpatch3, Gpc1, Gpr132, Gpr83,
Gpx7, Grik5, Grk6, Gsdma, Gsg1l, Gstcd, GULOP, Gsr, H2BC10, Hacd3, Havcr1, Hbb, Hcls1, Hddc3, Hephl1, Hgsnat, Hif1an, Hmga1, Hmox1, Hormad2, Hprt1, Hs3st3b1, Ifng, Ifnk, Ighm,
Iglon5, Ikbkg, Ikzf1, Ikzf3, Il17rc, Il18bp, Il1r1, Il2, Il2ra, Il2rb, Il2rg, Il6st, Il9, Ing1, Inpp5d, Inpp5j, Irag1, Irf4, Irf8, Itch, Itga2b, Itgal, Itgb2, Itgb3, Itpr3,
Jak1, Jak2, Jak3, Kbtbd11, Kcna10, Kcnh8, Kcnn4, Kif13a, Kit, Klf1, Klf13, Klhl1, Klk8, Kmt2a, Kras, Krt1, Krt8, Larp1, Lat, Lbr, Lepr, Lgi3, Lgmn, Lhcgr, Lhx5,
Lig1, Lipa, Lmod3, Loricrin, Lox, Lrrc17, Lrrtm2, Lta, Ltbp4, Ltbr, Luc7l, Lyn, Lyz1, Macroh2a2, Maf, Malrd1, Man2a1, Mapkapk3, Marchf3, Mark2, Mavs, Mbd2, Mboat2, Mc5r, Mcm2,
Mcm4, Mcts1, Mdm2, Mefv, Mei4, Mertk, Metrn, Mettl23, Mfge8, Mfsd1, Mfsd2b, Mid1, Mid2, Mims2, Mir144, MIR146A, Mir451a, Mllt10, Mllt6, Mmp13, Mmp15, Mmp2, Mogat2, Mgat2, Mpl, Mpv17l2,
Mst1r, Mtap, Mtss1, Mxi1, Myb, Myct1, Naa10, Naa50, Nadsyn1, Nalcn, Nav1, Ncf1, Ncoa2, Ncoa3, Ncor2, Ndrg3, Neu1, Nfatc2, Nfe2, Nfe2l2, Nfil3, Nfkb1, Nfkb2, Nfkbiz, Nlrc5,
Nlrp3, Nlrp9b, Nmnat3, Nnmt, Myc, Nol3, Nos3, Npc1, Npm1, Npy2r, Nsa2, Nsmce1, Nt5e, Nub1, Nucb1, Ociad1, Odad3, Oprl1, Id3, Pabir2, Pabpc5, Padi4, Parp1, Parva, Pawr, Pcsk1,
Pdcd1, Pdcd6ip, Pdcd7, Pde5a, Pdgfc, Pdk2, Pdlim7, Peli1, Pex26, Pfkm, Pglyrp4, Phf19, Pi16, Picalm, Pign, Pik3c2a, Pkhd1, Pklr, Pla2g5, Plcb1, Plcb2, Plcd1, Plce1, Pld4, Podxl2,
Pole, Pole2, Pomc, Ppia, Ppm1d, Ppm1n, Ppp2r5a, Ppp2r5c, Ppp4r3b, Ppt2, Prdx1, Prdx2, Prkaa2, Prkab1, Prkag1, Prkcd, Prkg1, Procr, Proser2, Prss33, Prss35, Psmb11, Pspc1, Pstpip1, Ptch2,
Pten, Ptgis, Ptgs1, Ptgs2, Ptpn11, Ptpn2, Ptpn22, Ptpn6, Ptprc, Ptprz1, Pum1, Rabgap1, Rac1, Raf1, Rapgef6, Rasa3, Rasgrp1, Rassf5, Rbbp4, Rbm10, Rbm38, Reg3a, Rel, Relb, Reln,
Retreg2, Rffl, Rgs2, Rigi, Rit1, RNASET2, Rnd2, Rnf128, Zfp36, Rnf20, Rnf43, Ror1, Rorc, Rpe, Rpl12, Rtn4rl2, Rufy4, Runx1, Runx2, Ryk, Sack1b, Samd9l, Cd36, Scarb1, Scarf1, Scg5,
Sec24b, Sell, Sema4d, Serpinc1, Sesn1, Sgsh, Sh2b3, Sharpin, Sipa1, Sirpa, Sirt1, Six1, Skil, Slc11a1, Slc12a5, Slc20a1, SLC22A10, Slc26a9, Slc29a3, Slc2a5, Slc37a2, Slc38a7, Slc3a1, Slc4a1, Slc4a4,
Slc51b, Lat2, Slit2, Smap1, Smg1, Smg6, Smpd1, Smurf2, Socs3, Sos1, Sphk1, Spi1, Spred1, Spred2, Spta1, Sptan1, Sptb, Spz1, Srd5a2, Srpx, Ssr1, Sstr2, St8sia6, Stag1, Steap3,
Stim1, Sting1, Stk11, Sugp1, Sult1a1, Susd6, Syngr1, TAAR8, Tagln2, Tbrg1, Tbx3, Tbxa2r, Tcaf2, Tet2, Tgfbi, Thbs2, Thop1, THUMPD3-AS1, Tiparp, Tle4, Tlr5, Tlr7, Tlr8, Tmcc2, Tmem116,
Tmem209, Tmem45a, Tmem74, Tmsb4x, Tnf, Tnfaip3, Tnfaip8l2, Tnfrsf11a, Tnfrsf13b, Tnfsf11, Tnfsf12, Tnip1, Tnn, Tnxb, Top3b, Tph2, Tpi1, Tppp3, Traf6, Trappc1, Trappc2l, Trex1, Trim21, Trim37, Trip6,
Trp53, Tspan32, Tspan33, Ube2n, Ubqln4, Ubtf, Unc93b1, Ung, Uros, Usp21, Vamp4, Vcan, VNN3P, Vps4a, Vrk3, Wdfy3, Wipi1, Wnt2b, Wwox, Xpo5, Zbed4, Zc3h12a, Zc3h8, Zdhhc13, Zfand6,
Zfat, Zfp354a, Zfpm1, ZNF236
